Organism: Homo sapiens
Source: DisGeNET, all sources
Class: Finding

Score 0.1 to 0.3 (15):
ATP6V1B2 GNAO1 KCNA1 NEUROD2 SCN2A CDKL5 STXBP1 CASK PIGQ PNKP PIGP SLC25A22 TRIM8 SIK1 ARX

Disease: Absent thumbnail
UMLS: C4022849
